Organism: Gallus gallus
Source: Gene Ontology annotations
Aspect: biological process
Evidence codes: IEA electronic annotation

Genes annotated directly (1):
- NOTCH1 (notch 1): involved in, IEA

GO term: cell migration involved in endocardial cushion formation
The orderly movement of a cell from one site to another that will contribute to the formation of an endocardial cushion. The endocardial cushion is a specialized region of mesenchymal cells that will give rise to the heart septa and valves.
Identifier: GO:0003273
Parent terms: is a cell migration involved in heart development; part of endocardial cushion formation
